Organism: Rattus norvegicus
Source: miEAA, miRWalk GO mature

microRNAs (4):
rno-miR-23a-3p rno-miR-199a-5p rno-miR-27a-3p rno-miR-21-5p

microRNA set: GO0043161 proteasomal ubiquitin dependent protein catabolic process
